Phf5a (PHD finger protein 5A) (part 3 of 3)
Mus musculus, TFLink, small- and large-scale evidence

Targets, continued:
Prss50, Prss51, Prtn3, Prune1, Prxl2b, Prxl2c, Psat1, Psd3, Psd4, Psen1, Psen2, Psg16, Psg29, Psip1, Psma4, Psma7, Psmb2, Psmb3, Psmb4, Psmb9, Psmc2, Psmc4, Psmd1, Psmd11, Psmd12,
Psmd13, Psmd14, Psmd2, Psmd3, Psme1, Psme3, Psme4, Psmg2, Psmg3, Psors1c2, Psph, Pspn, Psrc1, Pstpip1, Ptbp1, Ptbp2, Ptbp3, Ptcd1, Ptcd2, Ptch1, Ptch2, Ptchd1, Ptchd3, Pten, Ptf1a,
Ptger1, Ptger3, Ptges, Ptges2, Ptges3, Ptges3l, Ptgfrn, Ptgis, Ptgr3, Ptgs2, Pth1r, Ptk2b, Ptk7, Ptov1, Ptp4a1, Ptp4a2, Ptp4a3, Ptpa, Ptpn1, Ptpn11, Ptpn12, Ptpn13, Ptpn14, Ptpn2, Ptpn21,
Ptpn22, Ptpn23, Ptpn3, Ptpn5, Ptpn7, Ptpn9, Ptpra, Ptprb, Ptprc, Ptprf, Ptprh, Ptprk, Ptprn2, Ptpro, Ptprr, Ptprs, Ptprt, Ptpru, Ptprz1, Ptrh2, Ptrhd1, Pttg1ip, Pum2, Pum3, Purb,
Purg, Pus10, Pus3, Pus7, Pusl1, Pwwp2a, Pwwp2b, Pwwp3a, Pxdc1, Pxk, Pxmp2, Pxn, Pxylp1, Pycard, Pygb, Pygl, Pygm, Pygo1, Pygo2, Pym1, Qars1, Qdpr, Qki, Qng1, Qpctl,
Qrich1, Qser1, Qsox1, Qsox2, Qtman, Qtrt2, R3hdm2, Rab11a, Rab11fip2, Rab11fip3, Rab11fip4, Rab14, Rab15, Rab20, Rab23, Rab25, Rab29, Rab2a, Rab2b, Rab30, Rab34, Rab36, Rab37, Rab39a, Rab3a,
Rab3il1, Rab40b, Rab44, Rab4b, Rab6a, Rab7, Rab7b, Rabep2, Rabepk, Rabgap1, Rabgef1, Rabggta, Rabggtb, Rabl2, Rac1, Rac3, Racgap1, Rack1, Rad17, Rad18, Rad23a, Rad23b, Rad51c, Rad52, Rad54l2,
Rad9b, Radil, Rae1, Raf1, Rai1, Rai14, Ralb, Ralgds, Ralgps1, Ralgps2, Raly, Ramacl, Ramp1, Ramp3, Ranbp1, Ranbp17, Ranbp3l, Ranbp9, Rangrf, Rap1a, Rap1b, Rap1gap, Rap1gap2, Rap1gds1, Rap2a,
Rapgef1, Rapgef2, Rapgef3, Rapgef4, Rapgef6, Rapgefl1, Rapsn, Rara, Rarg, Rars1, Rars2, Rasa1, Rasa2, Rasa3, Rasa4, Rasal1, Rasal2, Rasal3, Rasef, Rasgef1b, Rasgef1c, Rasgrp2, Rasgrp4, Rasl10a, Rasl10b,
Rasl11b, Rasl12, Rasl2-9, Rassf1, Rassf2, Raver2, Rb1, Rb1cc1, Rbbp4, Rbbp8, Rbbp8nl, Rbbp9, Rbck1, Rbfa, Rbfox3, Rbks, Rbl1, Rbl2, Rbm15, Rbm15b, Rbm19, Rbm20, Rbm26, Rbm28, Rbm33,
Rbm38, Rbm39, Rbm43, Rbm47, Rbm5, Rbm6, Rbms1, Rbmxl1, Rbmxl2, Rbp4, Rbp7, Rbpj, Rbpms, Rbsn, Rc3h1, Rc3h2, Rcan2, Rcan3, Rcbtb1, Rcbtb2, Rcc1, Rcc1l, Rccd1, Rce1, Rcn1,
Rcor1, Rcor2, Rcor3, Rcsd1, Rcvrn, Rd3, Rd3l, Rdh10, Rdh14, Rdh5, Rdx, Rec114, Reck, Recql, Recql5, Reep2, Reep3, Reep6, Rela, Relb, Relch, Reln, Rem2, Repin1, Reps1,
Rer1, Rere, Resp18, Rest, Retreg1, Retreg3, Rev1, Rex1bd, Rexo1, Rfc2, Rfk, Rflna, Rflnb, Rfng, Rft1, Rftn1, Rfx3, Rfx7, Rfx8, Rfxap, Rgl1, Rgl2, Rgl3, Rgp1, Rgs11,
Rgs12, Rgs2, Rgs20, Rgs22, Rgs3, Rgs6, Rgs9bp, Rgsl1, Rhbdd3, Rheb, Rhebl1, Rhoa, Rhobtb1, Rhoc, Rhof, Rhog, Rhoq, Rhot1, Rhou, Ribc2, Ric1, Ric3, Ric8a, Ric8b, Rif1,
Rilp, Rilpl1, Rimkla, Rimklb, Rims2, Rims3, Rin1, Rin3, Rinl, Rint1, Riox2, Ripk1, Ripor2, Ripor3, Ripply2, Ripply3, Rit1, Rmc1, Rmdn1, Rmdn3, Rmi1, Rmi2, Rmnd5a, Rmnd5b, Rmp64,
Rnase2b, Rnase6, Rnaseh2b, Rnd2, Rnf10, Rnf11, Rnf111, Rnf114, Rnf115, Rnf121, Rnf123, Rnf126, Rnf13, Rnf138, Rnf139, Rnf14, Rnf141, Rnf145, Rnf157, Rnf166, Rnf167, Rnf169, Rnf170, Rnf181, Rnf19b,
Rnf20, Rnf208, Rnf212, Rnf214, Rnf215, Rnf217, Rnf220, Rnf222, Rnf227, Rnf25, Rnf38, Rnf39, Rnf4, Rnf41, Rnf43, Rnf44, Rnf5, Rnft1, Rnft2, Rnpep, Rnpepl1, Ro60, Robo2, Robo3, Rock2,
Rogdi, Romo1, Ropn1, Ror2, Rp9, Rpa3, Rpain, Rpap2, Rpgrip1, Rph3al, Rpl10a, Rpl13, Rpl13a, Rpl15, Rpl21, Rpl22l1, Rpl23a, Rpl26, Rpl3, Rpl30, Rpl35a, Rpl3l, Rpl5, Rpl6, Rpl7,
Rpl9, Rplp2, Rpn1, Rpn2, Rpp21, Rprd2, Rprml, Rps10, Rps14, Rps15a, Rps16, Rps18, Rps19, Rps2, Rps23rg1, Rps27, Rps27l, Rps5, Rps6ka1, Rps6ka4, Rps6kb2, Rps6kc1, Rps8, Rps9, Rptor,
Rpusd1, Rpusd4, Rragc, Rragd, Rras, Rrbp1, Rreb1, Rrm2, Rrp12, Rrp36, Rrp7a, Rrp8, Rrp9, Rsad1, Rsf1, Rsl1d1, Rsl24d1, Rsph10b, Rsph14, Rsph4a, Rsph6a, Rspo1, Rspo3, Rspry1, Rsrc1,
Rsrp1, Rsu1, Rtel1, Rtf1, Rtkn, Rtl4, Rtl5, Rtn2, Rtn4, Rtn4r, Rtn4rl1, Rtp3, Rubcn, Rufy1, Rundc3a, Runx2, Runx3, Rusc1, Rusc2, Rusf1, Rwdd2a, Rwdd2b, Rwdd3, Rwdd4a, Rxfp1,
Rxfp2, Rxra, Rxrb, Rxylt1, Ryk, S100a1, S100pbp, Saa2, Saal1, Sack1a, Sack1b, Sack1e, Sacs, Safb, Safb2, Sall3, Sall4, Samd1, Samd10, Samd14, Samd15, Samd4, Samd7, Samhd1, Samm50,
Sanbr, Sap30bp, Sap30l, Sapcd2, Sardh, Sarm1, Sart1, Sart3, Satb1, Satb2, Sav1, Saysd1, Sbf1, Sbf2, Sbk1, Sbno1, Sbp, Sbspon, Sc5d, Scaf1, Scaf11, Scaf4, Scai, Scamp4, Scamp5,
Scarb1, Sccpdh, Scg5, Scgb1b24, Scgb2a2, Scgn, Schip1, Sclt1, Scly, Scmh1, Scml4, Scn1b, Scn4a, Scn4b, Scn5a, Scn8a, Scn9a, Scnn1b, Sco1, Scoc, Scrib, Scrn1, Scrn2, Scrn3, Scrt2,
Scube2, Scube3, Sdcbp, Sdcbp2, Sdccag8, Sde2, Sdf2, Sdf4, Sdhaf1, Sdhaf2, Sdhaf4, Sdhb, Sdk1, Sdk2, Sdr16c5, Sdr42e1, Sdr9c7, Sds, Sec11c, Sec14l1, Sec14l3, Sec14l4, Sec16a, Sec22b, Sec24a,
Sec24b, Sec31a, Sec61a1, Sec61b, Secisbp2, Sel1l, Sel1l3, Sele, Selenof, Selenoi, Selenov, Selp, Sema3a, Sema3d, Sema3f, Sema4a, Sema4c, Sema4d, Sema4f, Sema4g, Sema5a, Sema5b, Sema6c, Sema6d, Senp1,
Senp3, Senp5, Senp6, Senp7, Senp8, Sephs1, Sephs2, Sepsecs, Septin10, Septin11, Septin14, Septin3, Septin4, Septin7, Septin8, Septin9, Serac1, Serf1, Serf2, Sergef, Serhl, Serinc5, Serpinb6a, Serpinc1, Serpine2,
Serpinf1, Serping1, Serpini1, Sertad1, Sertad4, Sesn1, Sestd1, Set, Setbp1, Setd1a, Setd2, Setd3, Setd6, Setx, Sez6, Sez6l2, Sf1, Sf3a1, Sf3a2, Sfi1, Sfmbt1, Sfr1, Sfrp1, Sfswap, Sft2d1,
Sft2d2, Sftpb, Sfxn1, Sfxn3, Sfxn5, Sgca, Sgcd, Sgip1, Sgk2, Sgk3, Sgms1, Sgpl1, Sgpp1, Sgpp2, Sgsm1, Sgsm2, Sgtb, Sh2b1, Sh2b3, Sh2d4a, Sh2d4b, Sh2d5, Sh2d6, Sh2d7, Sh3bp1,
Sh3bp4, Sh3gl2, Sh3glb1, Sh3glb2, Sh3pxd2a, Sh3rf1, Sh3rf2, Sh3rf3, Shank1, Shank2, Shank3, Sharpin, Shb, Shbg, Shc3, She, Shf, Shfl, Shisa3, Shisa4, Shisa5, Shisa6, Shisa7, Shisa9, Shisal2a,
Shisal2b, Shkbp1, Shld1, Shmt1, Shoc2, Shox2, Shpk, Shprh, Shq1, Shroom1, Shroom3, Siah1a, Siah3, Sidt1, Sidt2, Sigirr, Siglec1, Siglecg, Sik1, Sik2, Sike1, Sim1, Sin3a, Sin3b, Sinhcaf,
Sipa1l1, Sipa1l3, Sirt1, Sirt2, Sirt3, Sirt6, Six1, Six2, Six6, Ska3, Skap1, Ski, Skic2, Skil, Skor1, Skor2, Skp1, Skp2, Sla2, Slamf9, Slc10a2, Slc10a4, Slc10a7, Slc11a1, Slc11a2,
Slc12a3, Slc12a4, Slc12a5, Slc12a6, Slc12a7, Slc12a8, Slc12a9, Slc13a3, Slc13a4, Slc13a5, Slc14a2, Slc15a4, Slc16a1, Slc16a11, Slc16a12, Slc16a3, Slc16a5, Slc16a6, Slc16a8, Slc17a5, Slc17a6, Slc18a1, Slc18b1, Slc19a2, Slc1a1,
Slc1a2, Slc1a3, Slc1a6, Slc20a1, Slc20a2, Slc22a1, Slc22a14, Slc22a2, Slc22a23, Slc22a5, Slc23a3, Slc24a3, Slc24a4, Slc24a5, Slc25a10, Slc25a11, Slc25a12, Slc25a13, Slc25a16, Slc25a18, Slc25a19, Slc25a2, Slc25a20, Slc25a22, Slc25a23,
Slc25a24, Slc25a25, Slc25a29, Slc25a3, Slc25a31, Slc25a35, Slc25a38, Slc25a39, Slc25a51, Slc26a5, Slc26a6, Slc27a2, Slc27a3, Slc27a5, Slc27a6, Slc28a3, Slc29a1, Slc29a3, Slc29a4, Slc2a13, Slc2a3, Slc2a4, Slc2a8, Slc2a9, Slc30a1,
Slc30a2, Slc30a4, Slc30a5, Slc30a7, Slc31a1, Slc31a2, Slc33a1, Slc33a2, Slc34a2, Slc35a2, Slc35a3, Slc35b3, Slc35c1, Slc35d1, Slc35d2, Slc35e1, Slc35e2, Slc35f2, Slc35f3, Slc35g1, Slc35h1, Slc37a1, Slc37a3, Slc37a4, Slc38a10,
Slc38a11, Slc38a3, Slc38a6, Slc38a7, Slc39a13, Slc39a4, Slc39a6, Slc39a9, Slc40a1, Slc41a2, Slc43a1, Slc43a2, Slc44a1, Slc44a2, Slc44a3, Slc44a4, Slc44a5, Slc45a4, Slc46a1, Slc47a1, Slc47a2, Slc49a4, Slc4a1, Slc4a11, Slc4a1ap,
Slc4a2, Slc4a3, Slc4a4, Slc4a5, Slc4a8, Slc4a9, Slc52a3, Slc5a1, Slc5a11, Slc5a3, Slc5a6, Slc5a8, Slc5a9, Slc60a1, Slc60a2a, Slc66a1, Slc66a2, Slc66a3, Slc67a2, Slc68a2, Slc6a12, Slc6a15, Slc6a16, Slc6a17, Slc6a19,
Slc6a21, Slc6a4, Slc6a7, Slc7a1, Slc7a10, Slc7a14, Slc7a15, Slc7a2, Slc7a4, Slc7a6, Slc8a3, Slc9a1, Slc9a2, Slc9a3, Slc9a5, Slc9a8, Slc9a9, Slc9c1, Slc9d1, Slco1a6, Slco2a1, Slco3a1, Slco4a1, Slfn4, Slfn9,
Slfnl1, Slirp, Slit1, Slit2, Slit3, Slitrk3, Slitrk4, Slk, Slmap, Sln, Sltm, Slurp1, Slx1b, Slx9, Smad2, Smad3, Smad4, Smad5, Smad6, Smad7, Smagp, Smap1, Smarca4, Smarcc2, Smarcd2,
Smarcd3, Smarce1, Smbd1, Smc1b, Smc2, Smc3, Smc5, Smchd1, Smdt1, Smg1, Smg5, Smg6, Smg7, Smg8, Smim1, Smim14, Smim18, Smim19, Smim20, Smim23, Smim29, Smim31, Smim33, Smim35, Smim41,
Smn1, Smok2a, Smox, Smpd2, Smpd4, Smpd5, Smtn, Smtnl2, Smu1, Smug1, Smurf1, Smurf2, Smyd2, Smyd3, Smyd4, Snai1, Snap47, Snapc2, Snapc3, Snapc4, Snapin, Snca, Sncaip, Sncb, Sncg,
Sned1, Snf8, Snhg11, Snrk, Snrnp200, Snrnp25, Snrpa, Snrpa1, Snrpe, Snrpg, Snw1, Snx1, Snx10, Snx11, Snx13, Snx15, Snx16, Snx19, Snx21, Snx24, Snx25, Snx27, Snx29, Snx3, Snx30,
Snx31, Snx33, Snx4, Snx5, Snx8, Snx9, Soat1, Soat2, Sobp, Socs1, Socs2, Socs4, Socs6, Socs7, Sod1, Sod2, Sohlh1, Sohlh2, Sorbs2, Sorbs3, Sorcs1, Sorcs2, Sos2, Sox12, Sox30,
Sox8, Sp1, Sp2, Sp3, Sp4, Sp6, Sp9, Spaca1, Spaca3, Spaca7b, Spaca9, Spag1, Spag16, Spag4, Spag8, Spag9, Sparc, Spart, Spata1, Spata13, Spata17, Spata18, Spata19, Spata3, Spata31d1e,
Spata31e2, Spata32, Spata7, Spats2, Spats2l, Spcs1, Spdl1, Spdya, Spdye4c, Spef1, Spef1l, Speg, Spem2, Spesp1, Spg11, Spg7, Sphk1, Spib, Spice1, Spidr, Spin1, Spindoc, Spink10, Spink2, Spire1,
Spmip1, Spmip7, Spmip8, Spns1, Spns2, Spo11, Spock1, Spock3, Spon1, Spon2, Spopl, Sppl2a, Sppl3, Spred1, Spring1, Sprtn, Spsb1, Spsb3, Spsb4, Sptan1, Sptb, Sptbn1, Sptbn2, Sptbn4, Sptlc2,
Sptssa, Spty2d1, Sqle, Sqstm1, Sra1, Src, Srcap, Srcin1, Srd5a1, Srd5a2, Srebf1, Srgap1, Srgap2, Srgap3, Sri, Srm, Srp14, Srp19, Srp72, Srpk2, Srpk3, Srpra, Srr, Srrd, Srrm1,
Srrm2, Srrm3, Srrm4, Srsf1, Srsf10, Srsf11, Srsf12, Srsf2, Srsf3, Srsf4, Srsf5, Srsf6, Srsf9, Ss18l1, Ssb, Ssbp2, Ssbp3, Ssc4d, Ssh1, Ssh2, Ssna1, Sspo, Sst, Sstr2, Sstr3,
Ssu2, St13, St18, St3gal2, St3gal4, St3gal6, St6gal1, St6galnac2, St6galnac3, St6galnac4, St6galnac6, St7, St7l, St8sia1, St8sia3, St8sia5, St8sia6, Stab1, Stac, Stag1, Stag2, Stam2, Stambpl1, Star, Stard10,
Stard13, Stard3, Stard3nl, Stard7, Stard9, Stat3, Stat5b, Stat6, Stau1, Stau2, Stc2, Steap1, Stim1, Stim2, Stimate, Stk10, Stk11, Stk16, Stk25, Stk3, Stk31, Stk32a, Stk32c, Stk33, Stk35,
Stk36, Stk38, Stk38l, Stk39, Stk4, Stk40, Stkld1, Stmn1, Stoml3, Ston2, Stox1, Stox2, Stra6, Strada, Stradb, Strc, Strip1, Strn3, Strn4, Stt3a, Stt3b, Stx16, Stx1a, Stx1b, Stx4a,
Stx5a, Stx6, Stxbp1, Stxbp2, Stxbp3, Stxbp6, Styxl1, Sub1, Suds3, Sugct, Sugp1, Sugp2, Sulf1, Sulf2, Sult2b1, Sumf1, Sumo2, Sumo3, Sun1, Sun2, Sun3, Suox, Supt20, Supt3, Supt7l,
Supv3l1, Surf1, Surf2, Surf4, Surf6, Susd3, Susd4, Suv39h2, Sv2c, Swsap1, Swt1, Syce1, Syce3, Sycn, Sycp3, Syde1, Syde2, Syf2, Syk, Sync, Syncrip, Syndig1, Syndig1l, Syne1, Syne2,
Syngr1, Syngr2, Synj1, Synj2, Synpo, Synrg, Sypl1, Sypl2, Sys1, Syt10, Syt11, Syt14, Syt2, Syt6, Syt8, Syt9, Sytl3, Syvn1, Szt2, Taar4, Tab1, Tab2, Tac1, Tac4, Tacc1,
Tacr3, Tada1, Tada2b, Tada3, Taf10, Taf11, Taf1c, Taf1d, Taf3, Taf4, Taf5, Taf6l, Taf7l2, Taf9, Tafa3, Tafa4, Tafa5, Tagln2, Tagln3, Tamm41, Tanc1, Tanc2, Tango2, Taok3, Tap2,
Tapbp, Tapt1, Tardbp, Tars1, Tars3, Tas1r1, Tas1r3, Tasor, Tasor2, Tasp1, Tatdn2, Tatdn3, Tax1bp1, Tax1bp3, Tbata, Tbc1d1, Tbc1d13, Tbc1d14, Tbc1d17, Tbc1d19, Tbc1d2, Tbc1d20, Tbc1d22a, Tbc1d22b, Tbc1d24,
Tbc1d25, Tbc1d31, Tbc1d4, Tbc1d7, Tbc1d9, Tbc1d9b, Tbca, Tbcb, Tbccd1, Tbcd, Tbck, Tbk1, Tbkbp1, Tbl1xr1, Tbl3, Tbpl1, Tbr1, Tbrg4, Tbx15, Tbx19, Tbx3, Tbx4, Tbx5, Tbx6, Tbxa2r,
Tbxas1, Tc2n, Tcam1, Tcea1, Tcea2, Tcerg1l, Tcf12, Tcf23, Tcf25, Tcf3, Tcf4, Tcf7, Tcf7l2, Tcfl5, Tchp, Tcirg1, Tcl1, Tcl1b4, Tcp1, Tcp11l2, Tcta, Tcte2, Tctn1, Tctn3, Tdg,
Tdp1, Tdp2, Tdrd1, Tdrd5, Tdrd7, Tdrd9, Tdrkh, Tdrp, Tead2, Tead3, Tecpr1, Tedc1, Tef, Tekt1, Tekt3, Telo2, Tenm2, Tenm3, Tenm4, Tent4a, Tent4b, Tent5a, Tep1, Tepsin, Terb1,
Terb2, Terf2ip, Tesc, Tescl, Tesmin, Tet1, Tet2, Tex10, Tex12, Tex14, Tex22, Tex24, Tex26, Tex261, Tex264, Tex44, Tex54, Tex55, Tfam, Tfap2c, Tfdp1, Tfdp2, Tfeb, Tff3, Tfg,
Tfip11, Tfpt, Tfr2, Tfrc, Tg, Tgfa, Tgfb1, Tgfb2, Tgfb3, Tgfbr1, Tgfbr2, Tgfbr3, Tgfbrap1, Tgif1, Tgif2, Tgm2, Tgm5, Tgoln1, Tgtp1, Tgtp2, Th, Thada, Thap1, Thap2, Thap4,
Thbs1, Thbs3, Them5, Thnsl2, Thoc1, Thoc6, Thoc7, Thop1, Thpo, Thra, Thsd7a, Thtpa, Tial1, Tiam1, Tiam2, Ticrr, Tigar, Tigd2, Timeless, Timm13, Timm21, Timm23, Timmdc1, Timp4, Tinagl1,
Tiparp, Tiprl, Tirap, Tjp1, Tk1, Tk2, Tkt, Tlcd1, Tlcd2, Tlcd3a, Tlcd4, Tle2, Tle3, Tle5, Tle6, Tlk1, Tlk2, Tll1, Tlnrd1, Tlr1, Tlx2, Tm2d2, Tm2d3, Tm6sf1, Tm6sf2,
Tm7sf2, Tm7sf3, Tm9sf1, Tm9sf2, Tm9sf4, Tmbim4, Tmbim6, Tmbim7, Tmc8, Tmcc2, Tmcc3, Tmco1, Tmco2, Tmco5a, Tmed2, Tmed3, Tmed5, Tmed7, Tmed8, Tmeff1, Tmeff2, Tmem106b, Tmem107, Tmem109, Tmem116,
Tmem117, Tmem120a, Tmem120b, Tmem121, Tmem130, Tmem131, Tmem131l, Tmem132c, Tmem132d, Tmem135, Tmem139, Tmem143, Tmem144, Tmem147, Tmem150c, Tmem154, Tmem161a, Tmem165, Tmem167b, Tmem168, Tmem170, Tmem170b, Tmem171, Tmem175, Tmem178b,
Tmem179b, Tmem183a, Tmem184a, Tmem185a, Tmem19, Tmem192, Tmem196, Tmem198, Tmem198b, Tmem201, Tmem203, Tmem210, Tmem215, Tmem217, Tmem218, Tmem219, Tmem222, Tmem223, Tmem229a, Tmem229b, Tmem231, Tmem234, Tmem235, Tmem238, Tmem238l,
Tmem242, Tmem245, Tmem248, Tmem25, Tmem26, Tmem260, Tmem263, Tmem266, Tmem267, Tmem268, Tmem271rt, Tmem38b, Tmem39a, Tmem42, Tmem44, Tmem50a, Tmem51, Tmem53, Tmem59l, Tmem60, Tmem62, Tmem63a, Tmem63b, Tmem63c, Tmem65,
Tmem80, Tmem86a, Tmem87b, Tmem89, Tmem8b, Tmem9, Tmem94, Tmem98, Tmem9b, Tmie, Tmod1, Tmod2, Tmpo, Tmprss3, Tmprss5, Tmprss7, Tmsb10, Tmt1a3, Tmtc4, Tmx4, Tnfaip2, Tnfaip3, Tnfaip8, Tnfrsf11a, Tnfrsf13b,
Tnfrsf13c, Tnfrsf14, Tnfrsf18, Tnfrsf19, Tnfsf12, Tnfsf14, Tnfsf9, Tnfsfm13, Tnik, Tnip1, Tnip2, Tnk1, Tnk2, Tnks2, Tnnc2, Tnni1, Tnni2, Tnnt1, Tnnt2, Tnpo1, Tnpo2, Tnpo3, Tnrc18, Tnrc6c, Tns1,
Tns2, Tns3, Tns4, Tob2, Toe1, Tom1l2, Tomm40, Tomm6, Top2b, Top3b, Topaz1, Topbp1, Tor1aip1, Tor1aip2, Tor1b, Tor2a, Tor3a, Tox, Tox2, Tox3, Tox4, Tpbgl, Tpcn1, Tpd52, Tpd52l1,
Tph1, Tpm1, Tpm4, Tpmt, Tpp1, Tpp2, Tpr, Tpra1, Tpst1, Tpst2, Trabd, Trabd2b, Traf3, Traf3ip2, Traf3ip3, Traf4, Traf6, Traf7, Trafd1, Traip, Traj2, Traj25, Traj26, Traj28, Traj35,
Traj42, Trak2, Tram2, Trank1, Trap1, Trappc10, Trappc11, Trappc13, Trappc2l, Trappc8, Trappc9, Trav19, Trdv1, Treh, Trex1, Trf, Trgv7, Trhde, Trib1, Trib2, Trib3, Trim13, Trim14, Trim15, Trim16,
Trim2, Trim23, Trim27, Trim28, Trim3, Trim30a, Trim36, Trim39, Trim41, Trim44, Trim45, Trim46, Trim47, Trim55, Trim56, Trim58, Trim60, Trim62, Trim65, Trim66, Trim67, Trim8, Triobp, Trip11, Trip12,
Trip4, Trip6, Trmo, Trmt10b, Trmt112, Trmt1l, Trmt2a, Trmt44, Trmt5, Trmu, Trnau1ap, Trnp1, Troap, Trp53bp1, Trp53bp2, Trp53i11, Trp53i13, Trp53inp1, Trp53inp2, Trp53rka, Trp53rkb, Trp53tg5, Trp73, Trpc1, Trpc2,
Trpc4ap, Trpc5, Trpm1, Trpm2, Trpm3, Trpm4, Trpm5, Trpm7, Trpm8, Trps1, Trpv1, Trpv4, Trrap, Tsacc, Tsc1, Tsc22d1, Tsc22d2, Tsen15, Tsen34, Tsen54, Tsfm, Tsg101, Tshr, Tshz2, Tshz3,
Tsnax, Tsnaxip1, Tspan12, Tspan13, Tspan17, Tspan2, Tspan32, Tspan4, Tspan5, Tspan6, Tspan9, Tspo, Tspo2, Tsr1, Tssk3, Tssk6, Tst, Ttbk2, Ttc13, Ttc14, Ttc16, Ttc21a, Ttc22, Ttc3, Ttc39a,
Ttc39b, Ttc39c, Ttc39d, Ttc4, Ttc41, Ttc7, Ttc7b, Ttc9, Ttk, Ttll10, Ttll11, Ttll4, Ttll5, Ttll6, Ttll7, Ttn, Ttpa, Ttpal, Ttyh1, Ttyh3, Tub, Tuba4a, Tubd1, Tubg1, Tubgcp3,
Tubgcp4, Tubgcp6, Tuft1, Tulp1, Tulp2, Tulp4, Tusc1, Tusc2, Twf1, Twf2, Twist1, Twnk, Txn2, Txndc16, Txndc17, Txndc5, Txndc9, Txnl4b, Txnrd2, Tyk2, Tymp, Tyro3, Tyrp1, U90926, Uap1,
Uap1l1, Uba5, Uba52, Uba6, Uba7, Ubald1, Ubald2, Ubap1, Ubap2l, Ubash3a, Ubash3b, Ubc, Ube2b, Ube2d1, Ube2d2a, Ube2d3, Ube2e1, Ube2f, Ube2fb, Ube2g1, Ube2g2, Ube2h, Ube2i, Ube2j1, Ube2j2,
Ube2k, Ube2l6, Ube2m, Ube2n, Ube2q1, Ube2q2, Ube2ql1, Ube2r2, Ube3a, Ube3b, Ube3c, Ube4b, Ubiad1, Ubl3, Ubl5, Ubl7, Ublcp1, Ubn1, Ubn2, Ubp1, Ubqln5, Ubr1, Ubr4, Ubr7, Ubtd1,
Ubtd2, Ubxn1, Ubxn11, Ubxn2a, Ubxn4, Ubxn6, Uck1, Uck2, Uckl1, Ucma, Ucp2, Ufl1, Uggt2, Ugt1a1, Ugt1a10, Ugt1a5, Ugt3a2, Uhmk1, Uhrf1, Uimc1, Ulbp3, Ulk2, Ulk4, Umad1, Unc119,
Unc119b, Unc13a, Unc13b, Unc13d, Unc45a, Unc45b, Unc50, Unc5a, Unc5c, Unc5cl, Unc5d, Unc79, Unc80, Unc93b1, Ung, Unk, Unkl, Uox, Upb1, Upf2, Upk1b, Upk3bl, Upp2, Uqcc1, Uqcc4,
Uqcc6, Uqcrc1, Uqcrc2, Uqcrh, Uqcrq, Urad, Urah, Urb1, Urb2, Uroc1, Urod, Usf2, Usf3, Ush1c, Ush1g, Ush2a, Uso1, Usp1, Usp10, Usp13, Usp14, Usp15, Usp18, Usp19, Usp2,
Usp20, Usp21, Usp22, Usp25, Usp29, Usp3, Usp30, Usp31, Usp32, Usp33, Usp34, Usp35, Usp36, Usp37, Usp4, Usp42, Usp43, Usp45, Usp46, Usp48, Usp49, Usp5, Usp53, Uspl1, Utp14b,
Utp18, Utp25, Utp4, Uts2b, Uvrag, Uxs1, V1ra8, Vamp2, Vamp3, Vamp4, Vangl1, Vangl2, Vapb, Vars1, Vars2, Vasp, Vav1, Vav2, Vav3, Vcam1, Vcan, Vdac1, Vdac2, Vegfa, Vegfb,
Vezf1, Vezt, Vgll3, Vgll4, Vhl, Vil1, Vill, Vipas39, Vipr1, Vkorc1, Vma21, Vma22, Vmn1r202, Vmn1r50, Vmn1r52, Vmp1, Vopp1, Vps13b, Vps13d, Vps16, Vps28, Vps35l, Vps37a, Vps37b, Vps37d,
Vps39, Vps45, Vps50, Vps51, Vps52, Vps54, Vps8, Vps9d1, Vrk3, Vrtn, Vsig10l, Vsig8, Vstm2a, Vsx1, Vti1a, Vwa5a, Vwa5b2, Vwc2, Vwf, Wac, Wapl, Wasf1, Wasf2, Wasf3, Washc1,
Washc5, Wbp1, Wbp1l, Wbp2, Wbp4, Wdfy1, Wdhd1, Wdpcp, Wdr11, Wdr12, Wdr13, Wdr24, Wdr26, Wdr27, Wdr3, Wdr31, Wdr37, Wdr4, Wdr45b, Wdr47, Wdr5, Wdr53, Wdr62, Wdr7, Wdr72,
Wdr73, Wdr74, Wdr76, Wdr77, Wdr81, Wdr83, Wdr83os, Wdr86, Wdr90, Wdr93, Wdsub1, Wdtc1, Wee1, Wfdc1, Wfdc3, Wfikkn2, Wfs1, Whamm, Whr1, Whrn, Wif1, Wipf1, Wipf3, Wipi2, Wiz,
Wls, Wnk2, Wnk4, Wnt1, Wnt11, Wnt2b, Wnt3, Wnt4, Wnt5a, Wnt5b, Wnt6, Wnt7b, Wnt9b, Wrn, Wsb1, Wsb2, Wscd1, Wscd2, Wtap, Wtip, Wwp1, Wwtr1, Xab2, Xbp1, Xiap,
Xirp2, Xkr4, Xkr5, Xkr6, Xpnpep1, Xpnpep3, Xpo1, Xpo4, Xpo5, Xpo6, Xpo7, Xpot, Xpr1, Xrcc2, Xrcc3, Xrcc4, Xrcc6, Xrn2, Xylt2, Yaf2, Yap1, Yars1, Yars2, Ybey, Ybx2,
Yif1a, Yipf1, Yipf2, Yipf3, Yipf6, Yjefn3, Ylpm1, Yme1l1, Ypel1, Ypel3, Yrdc, Ythdc1, Ythdf2, Ywhab, Ywhah, Ywhaq, Yy1, Zan, Zap70, Zbed3, Zbtb1, Zbtb12, Zbtb14, Zbtb17, Zbtb18,
Zbtb20, Zbtb25, Zbtb26, Zbtb35, Zbtb38, Zbtb4, Zbtb42, Zbtb44, Zbtb46, Zbtb47, Zbtb49, Zbtb6, Zbtb7a, Zbtb7b, Zbtb7c, Zbtb8b, Zbtb8os, Zc3h12c, Zc3h14, Zc3h15, Zc3h18, Zc3h3, Zc3h6, Zc3h7a, Zc3hc1,
Zcchc10, Zcchc2, Zcchc24, Zcchc4, Zcchc7, Zcrb1, Zcwpw1, Zdhhc11, Zdhhc13, Zdhhc16, Zdhhc17, Zdhhc21, Zdhhc3, Zeb1, Zer1, Zfand1, Zfand2b, Zfand3, Zfand5, Zfand6, Zfas1, Zfc3h1, Zfhx3, Zfp1004, Zfp101,
Zfp106, Zfp108, Zfp112, Zfp12, Zfp120, Zfp128, Zfp14, Zfp142, Zfp143, Zfp146, Zfp148, Zfp184, Zfp202, Zfp217, Zfp236, Zfp24, Zfp248, Zfp26, Zfp263, Zfp266, Zfp27, Zfp276, Zfp277, Zfp280b, Zfp280d,
Zfp281, Zfp287, Zfp3, Zfp316, Zfp317, Zfp318, Zfp322a, Zfp326, Zfp341, Zfp354c, Zfp358, Zfp362, Zfp365, Zfp367, Zfp37, Zfp382, Zfp384, Zfp385b, Zfp385c, Zfp395, Zfp398, Zfp40, Zfp407, Zfp408, Zfp414,
Zfp422, Zfp423, Zfp426, Zfp429, Zfp444, Zfp446, Zfp451, Zfp455, Zfp456, Zfp467, Zfp473, Zfp488, Zfp493, Zfp503, Zfp51, Zfp512b, Zfp513, Zfp518b, Zfp523, Zfp532, Zfp536, Zfp553, Zfp568, Zfp57, Zfp575,
Zfp595, Zfp609, Zfp619, Zfp62, Zfp637, Zfp638, Zfp64, Zfp641, Zfp644, Zfp646, Zfp652, Zfp653, Zfp658, Zfp663, Zfp664, Zfp667, Zfp668, Zfp672, Zfp68, Zfp687, Zfp688, Zfp69, Zfp692, Zfp703, Zfp704,
Zfp706, Zfp707, Zfp709, Zfp710, Zfp711, Zfp715, Zfp729a, Zfp735, Zfp738, Zfp740, Zfp747, Zfp750, Zfp764, Zfp768, Zfp771, Zfp775, Zfp780b, Zfp786, Zfp800, Zfp804b, Zfp809, Zfp82, Zfp839, Zfp853, Zfp865,
Zfp866, Zfp868, Zfp871, Zfp874a, Zfp9, Zfp937, Zfp940, Zfp945, Zfp948, Zfp958, Zfp975, Zfp981, Zfp982, Zfp984, Zfp985, Zfp988, Zfp990, Zfp995, Zfpl1, Zfpm1, Zfr, Zfx, Zfyve19, Zfyve27, Zfyve28,
Zfyve9, Zgpat, Zhx1, Zhx2, Zic4, Zkscan16, Zkscan17, Zkscan5, Zkscan8, Zmat3, Zmat4, Zmiz1, Zmiz2, Zmpste24, Zmym4, Zmym5, Zmym6, Zmynd10, Zmynd11, Zmynd12, Zmynd15, Zmynd19, Zmynd8, Znfx1, Znhit1,
Znhit3, Znrd2, Znrf1, Znrf2, Znrf3, Zp1, Zpbp, Zpbp2, Zpld2, Zranb2, Zrsr2-ps1, Zscan10, Zscan2, Zscan25, Zscan29, Zswim4, Zswim5, Zswim6, Zswim7, Zswim8, Zswim9, Zup1, Zxdc, Zyg11a, Zyg11b,
Zyx, Zzef1
